Organism: Homo sapiens
Source: Harmonizome dataset Reactome Pathways
Set type: pathway
Association: protein-pathway associations from curated pathways
Measurement: association by literature curation

Genes (92):
AKT2, CAB39, CAB39L, CDK1, DOK1, EEF2K, EIF4B, EIF4E, EIF4EBP1, EIF4G1, FGF1, FGF10, FGF16, FGF17, FGF18, FGF19, FGF2, FGF20, FGF22, FGF23, FGF3, FGF4, FGF5, FGF6, FGF7,
FGF8, FGF9, FGFR1, FGFR2, FGFR3, FGFR4, FRS2, GAB1, GRB2, HRAS, IGF1, IGF1R, IGF2, IL6, IL6R, IL6ST, IRS1, IRS2, IRS4, JAK1, JAK2, KL, KLB, KRAS, MAP2K1,
MAP2K2, MAPK1, MAPK3, MLST8, MTOR, NRAS, PDE3B, PDPK1, PIK3C3, PIK3CA, PIK3CB, PIK3R1, PIK3R2, PIK3R4, PPM1A, PRKAA1, PRKAA2, PRKAB1, PRKAB2, PRKAG1, PRKAG2, PRKAG3, PTPN11, RAF1, RHEB,
RPS6, RPS6KB1, RPTOR, SHC1, SHC2, SHC3, SOS1, STK11, STRADA, STRADB, THEM4, TLR9, TRIB3, TSC1, TSC2, TYK2, YWHAB

Gene set: Signaling by Type 1 Insulin-like Growth Factor 1 Receptor (IGF1R)
Link: http://www.reactome.org/PathwayBrowser/#/R-HSA-2404192
